Organism: Homo sapiens
Source: Enrichr library Rummagene transcription factors
Set type: gene sets mined from supplementary tables of open-access papers
Resource: https://rummagene.com/

Genes (22):
- ADARB1 (adenosine deaminase RNA specific B1)
- COL18A1 (collagen type XVIII alpha 1 chain)
- COL6A1 (collagen type VI alpha 1 chain)
- COL6A2 (collagen type VI alpha 2 chain)
- DIP2A (DIP2 acetate--CoA ligase A)
- FTCD (formimidoyltransferase cyclodeaminase)
- ITGB2 (integrin subunit beta 2)
- LSS (lanosterol synthase)
- MCM3AP (minichromosome maintenance complex component 3 associated protein)
- PCBP3 (poly(rC) binding protein 3)
- PCNT (pericentrin)
- POFUT2 (protein O-fucosyltransferase 2)
- PRMT2 (protein arginine methyltransferase 2)
- PTTG1IP (PTTG1 interacting protein)
- S100B (S100 calcium binding protein B)
- SLC19A1 (solute carrier family 19 member 1)
- SLX9 (SLX9 ribosome biogenesis factor)
- SPATC1L (spermatogenesis and centriole associated 1 like)
- SUMO3 (small ubiquitin like modifier 3)
- TSPEAR (thrombospondin type laminin G domain and EAR repeats)
- UBE2G2 (ubiquitin conjugating enzyme E2 G2)
- YBEY (ybeY metalloendoribonuclease)

Gene list: PMC8046804-41467 2021 22478 MOESM11 ESM.xlsx-Amp AA-TCGA-Unnamed 25 TEAD1
Study: PMC8046804
